GO term: regulation of reactive oxygen species biosynthetic process
Species: Xenopus laevis
Database: Gene Ontology annotations
Description: Any process that modulates the frequency, rate or extent of reactive oxygen species biosynthetic process.
Identifier: GO:1903426
Synonyms: regulation of reactive oxygen species anabolism; regulation of reactive oxygen species biosynthesis; regulation of reactive oxygen species formation; regulation of reactive oxygen species synthesis
Parent terms: is a regulation of biosynthetic process; is a regulation of reactive oxygen species metabolic process
Regulates: regulates reactive oxygen species biosynthetic process
Aspect: biological process
Evidence codes: IEA electronic annotation

Genes annotated directly (1):
- pikfyve.L (phosphoinositide kinase, FYVE finger containing L homeolog): acts upstream of or within, IEA
